# Human rhinovirus B35 3D

Organism: Homo sapiens
Source: Enrichr library Virus-Host PPI P-HIPSTer 2020
Set type: human proteins that interact, or are predicted to interact, with a virus or viral protein
Resource: http://phipster.org/

Genes (19):
APP BAG3 BRCA1 CDK2 CSNK2A1 CUL1 CUL3 ELAVL1 ESR1 FN1 GRB2 HBM NPM1 SKP1 SUMO2 TERF2 TP53 UBC VCAM1
